Set: TG(22:2(13Z,16Z)/22:5(7Z,10Z,13Z,16Z,19Z)/22:2(13Z,16Z))
Species: Homo sapiens
Database: Harmonizome dataset HMDB Metabolites of Enzymes
Link: http://www.hmdb.ca/metabolites/HMDB54611
Set type: metabolite
Association: protein-metabolite associations by manual literature curation
Measurement: association by literature curation

Genes (34):
- APOA1 (apolipoprotein A1)
- APOA4 (apolipoprotein A4)
- APOA5 (apolipoprotein A5)
- APOB (apolipoprotein B)
- APOC3 (apolipoprotein C3)
- APOE (apolipoprotein E)
- CD36 (CD36 molecule (CD36 blood group))
- CEL (carboxyl ester lipase)
- CES1 (carboxylesterase 1)
- CETP (cholesteryl ester transfer protein)
- CPT1A (carnitine palmitoyltransferase 1A)
- CPT1B (carnitine palmitoyltransferase 1B)
- CPT2 (carnitine palmitoyltransferase 2)
- DGAT1 (diacylglycerol O-acyltransferase 1)
- DGAT2 (diacylglycerol O-acyltransferase 2)
- LIPA (lipase A, lysosomal acid type)
- LIPC (lipase C, hepatic type)
- LIPE (lipase E, hormone sensitive type)
- LIPF (lipase F, gastric type)
- LIPG (lipase G, endothelial type)
- LPL (lipoprotein lipase)
- MGLL (monoglyceride lipase)
- MOGAT1 (monoacylglycerol O-acyltransferase 1)
- MOGAT2 (monoacylglycerol O-acyltransferase 2)
- MOGAT3 (monoacylglycerol O-acyltransferase 3)
- MTTP (microsomal triglyceride transfer protein)
- P4HB (prolyl 4-hydroxylase subunit beta)
- PLB1 (phospholipase B1)
- PNLIP (pancreatic lipase)
- PNLIPRP1 (pancreatic lipase related protein 1)
- PNLIPRP2 (pancreatic lipase related protein 2 (gene/pseudogene))
- PNPLA3 (patatin like domain 3, 1-acylglycerol-3-phosphate O-acyltransferase)
- PNPLA4 (patatin like domain 4, phospholipase and triacylglycerol lipase)
- SLC27A1 (solute carrier family 27 member 1)
